# mmu-miR-693-3p

Organism: Mus musculus
Source: RegNetwork

Targets (548):
She, Pcdha9, Erc2, Ms4a3, Wtap, Shroom3, Kpna6, Pim3, Setbp1, Ryr2, Adcyap1r1, Map2, Gm5627, Rbm44, Ctr9, Thap2, Psmd11, Abca1, Ttc3, Ccdc88a, Eif5a, Tgif2, Qtman, Cyp7b1, Ypel1,
Sfrp2, Tut1, Dennd4b, Limk2, Araf, BC027231, Taf15, Gpsm3, Nrf1, Tecta, Brd7, Fgg, Pou6f2, Sinhcaf, Nfib, Creb1, Jarid2, Neurl2, Nr3c2, Tagln, Cntln, Lama4, Mlana, Kif9, Stat3,
Hmgn2, Myh9, Tnrc6c, Slf1, Uncx, Tle4, Mcl1, Sh2d1a, Pik3r1, Cers2, 2310061I04Rik, Papola, Abcc5, Macf1, Naa30, Usp33, Col11a2, Dynlrb1, Cxxc5, Zbtb10, Sp1, Hnrnpa2b1, Zfp646, Fzd4, Nfia,
A730049H05Rik, Klhl29, Psg25, Crebzf, Ly6h, Bcl11a, Kpna2, Rbm12, Plekha3, Kat6a, Slc20a1, Impa1, Fermt2, Pcdha10, Bbx, Sbno1, Shisa6, Abl2, Mrtfa, Them6, Smap1, Gdpd5, Fbxo46, Rabgap1l, Sesn1,
Rce1, Cebpa, Dcaf7, Gm4567, Dtna, Pcnx1, Defb36, Nr2c2, Mbnl1, Has2, Gdf5, Hspa2, Dgka, Khdc4, Secisbp2l, Zc3h15, Coq9, Mboat1, Bmal1, Nf1, Nrxn3, Myo5b, Chd9, Cnot8, Fxyd4,
Npr3, Nlk, Lats2, Mecp2, Vstm2a, Srsf2, Wipf1, Hsd11b2, Cebpg, Rfx7, Oprd1, Brd2, Astn2, Pcdha12, Rbm7, Ube2k, Zfp704, Eif2ak4, Hoxa10, Fzd5, Sertad2, Ell2, Jagn1, Eed, Neurod1,
Galnt14, Prkd1, Il10, Tmem143, Fhip1a, Sh3rf1, Afap1, G3bp2, Large1, Frmpd4, Yes1, Gapvd1, Cpsf6, Grem2, Arhgap17, Nr2e1, Atp11a, Vdac1, Skil, Hectd4, Slc12a6, Sar1b, Agpat1, Slc4a10, Tsc22d2,
Prx, Coxfa4, Skida1, Amigo2, Nrbp1, Ccdc80, Snx3, 4930547M16Rik, Trim37, Syt15, Tle1, Slc72a1, Gpt, Clcn3, Brwd1, Scarb2, Hs6st2, Nisch, Pcdhac1, Nr1h3, Satb2, Ppp2r2b, Abcc12, Zfp618, Dhx15,
Mat2a, Kcnj2, Kcnj12, Tab2, Tmem174, Elmo2, Rabac1, Fnbp4, Zfp827, Tmem98, Unc50, Arl5a, Neo1, Slc7a9, Gpatch1, Ehmt2, Cdk17, Ino80d, Supt16, Gm5891, Ppp2r1b, Foxp2, Rad51c, Elavl2, Dgkk,
Zfp462, Dnm1l, Kat6b, Ccdc106, Ccr7, Ahsg, Ctla4, Hdgfl3, Paip2b, Nras, Wee1, Ppp4r3b, Amz2, Lyg1, Il23a, Daam1, Camkv, Suz12, Picalm, Peg10, Bach2, Clhc1, Sack1g, Bcl2, Lemd3,
Ptges3, Tpd52, Tomm70a, Fam13b, Tial1, Ppargc1b, Naa16, Blm, Psmd14, Csad, Smg7, Dlx3, Garem1, Kras, Ms4a2, N4bp1, Otud7b, Ube2e1, Pappa, Pcdhac2, Hycc1, Sit1, Plch2, Pcsk6, Gpt2,
Med13l, Cnbp, Zfp697, Ncdn, Ocrl, Arfgef3, Kif14, Mpp4, Luc7l, Bptf, Atoh8, Tln2, Popdc1, Ccr10, Btbd3, Morf4l2, Nup54, Dot1l, Sugt1, Creb3, Cldn18, Taf9, Pafah1b1, Arid4a, Pcdha11,
Lrrc59, Bltp3b, Fam135a, Ppp1ca, Pam, Naa15, Gab1, Ehd1, Kdm6a, Hexim1, Camta1, Amer1, Scai, Tdh, Taok1, Duxbl, Pccb, Eva1c, Fam78b, Ythdf3, Zfp106, Ecel1, Gsr, Necab1, Nptx1,
Art3, Pten, Mta2, Foxk1, Hsd17b11, Ngrn, Zbtb18, Golga4, Speer4a1, Slc30a1, Slc9a7, Map1s, Cobll1, Wasl, Timm10, Il25, Bcor, Slc6a6, Polr2h, Ssbp3, Fam120b, Dppa3, Caskin1, Chst11, Kdm5b,
Vps37a, Cdk8, Serpinb5, Map4k3, Slc25a22, Cic, Fos, Onecut2, Sparc, Nfe2l1, Sash1, 2310022B05Rik, Myt1l, Crisp2, Map2k4, Rhobtb1, Med12l, Nova1, Cfap20dc, Rorc, Parp8, Arhgap5, Hccs, Map4k4, Clca1,
Snx30, Stra13, Edem3, Carf, Fam168a, Necap1, Sim1, Hs3st3a1, B3galt1, Phf20l1, Cxxc4, Zfhx4, Zmym2, Catsper4, Kif13a, Cops8, Fry, Bcl2l11, Scn4a, Wdr33, Nat6, Tbl1xr1, Rgs8, Aph1c, Dyrk1a,
Ralgapa1, Eif2s1, Iqcb1, Stk38l, Myo18a, Klhl13, Hmgb2, Sp8, Tshz1, Sar1a, Ufc1, St3gal4, Hacd2, Tex2, Snca, Gstcd, Tanc2, Rtn4, 5930403N24Rik, Desi2, Nsun4, Ctnnd2, Pi4k2b, Trip4, Dennd2d,
Tyw1, Arpp21, Scyl2, Amotl2, Sp110, Adam11, Pfkfb3, Rps6ka1, Dsg3, Fat4, Lsm11, Srgap3, Hnrnpa3, Dlc1, Trim44, Akap6, Rmnd5a, Gpatch8, Psme3, Eml5, Spag11b, Aggf1, Reep1, Heca, Usp47,
Gabra1, Msh6, Gtf2e1, Marchf6, Glce, Hdac9, Cmas, Ndrg3, Vav1, Zfp148, Acot7, Zfand6, Kng2, Dpysl2, Riok1, Nr4a2, Tcf12, Stat5b, Eps8, Gria3, Coq2, Zfp236, Wdr44, Nudt13, Prkcb,
Ssrp1, Zfx, Igfbp1, Zkscan1, Fbxo16, Dok5, Strip1, Ppm1h, Clcnka, Erich3, Esm1, Eif2ak3, Rsf1, Mbd1, Tmem39a, Pla2g10, Asic2, Actr3, Kdm4a, Klhl31, Clmn, Rgs13, Celf6, 1810055G02Rik, Klf12,
Hp1bp3, Fzd9, Exosc9, Prickle1, Map3k1, Ube2b, Syn2, Qki, Clasp2, Uba2, Tnrc6b, Bcl10, Nagk, Tmod1, Plekha6, Il36a, Ube2r2, Pwwp2a, Dguok, Ss18l2, Itsn2, Evx1, Dcx, Adora1, Rreb1,
Mga, Arid4b, Fbxo11, Gmfb, Jun, Mrps25, Septin3, Hecw1, Ube2d3, Icos, Hnrnpul2, Ccnyl1, Mettl9, Shroom1, Hs3st3b1, Coro2a, Mrtfb, Jph4, Srpk2, Ttc39c, Ndrg2, Dcaf8, BC013529
